Organism: Homo sapiens
Source: Harmonizome dataset HPO Gene-Disease Associations
Set type: phenotype
Association: gene-phenotype associations by mapping disease genes to disease phenotypes
Measurement: association by data aggregation

Genes (15):
AFG3L2, FBXO7, ATXN7, ATXN2, GBA1, GJC2, ATXN8, ATXN1, ELOVL5, ATXN8OS, PIK3R5, PDYN, ATP13A2, NOP56, VAMP1

Gene set: slow saccadic eye movements
An abnormally slow velocity of the saccadic eye movements. (Human Phenotype Ontology, HP_0000514)
Link: http://compbio.charite.de/hpoweb/showterm?id=HP:0000514
